GO term: cell proliferation involved in kidney development
Species: Homo sapiens
Database: Gene Ontology annotations
Description: The multiplication or reproduction of cells, resulting in the expansion of the population in the kidney.
Identifier: GO:0072111
Parent terms: is a cell population proliferation; part of kidney development
Child terms with annotated genes: glomerular mesangial cell proliferation (2); kidney mesenchymal cell proliferation (3); mesenchymal cell proliferation involved in ureteric bud development (2); cell proliferation involved in metanephros development (5)
Aspect: biological process
Evidence codes: IEA electronic annotation; ISS sequence or structural similarity

Genes annotated directly (2):
- GPC3 (glypican 3): involved in, ISS
- OSR1 (odd-skipped related transcription factor 1): involved in, ISS; IEA

Further genes annotated to more specific terms (6):
BMP2, BMP7, EGR1, PDGFRB, SHH, STAT1
